Signature: Lypmhoma_Leval07_96genes
Species: Homo sapiens
Database: GeneSigDB
Description: Table 2. Genes overexpressed in AITL compared to PTCL-u A complete list of genes is available in Table S2.   
*Genes reported as part of the follicular helper T-cell signature.   
?Genes of the AITL tumor cell signature.   

Tissue: Lymphoma
Study organism: Human
Platform: affy_U133Plus2
Source paper: PMID 17284527, Table21

Genes (84):
- ADAM19 (ADAM metallopeptidase domain 19)
- ADAMTS9 (ADAM metallopeptidase with thrombospondin type 1 motif 9)
- AMOTL1 (angiomotin like 1)
- ANGPT2 (angiopoietin 2)
- ANOS1 (anosmin 1)
- C1QTNF1 (C1q and TNF related 1)
- C1R (complement C1r)
- C3 (complement C3)
- CCL19 (C-C motif chemokine ligand 19)
- CCL20 (C-C motif chemokine ligand 20)
- CCL22 (C-C motif chemokine ligand 22)
- CCL24 (C-C motif chemokine ligand 24)
- CCL26 (C-C motif chemokine ligand 26)
- CD151 (CD151 molecule (Raph blood group))
- CD200 (CD200 molecule)
- CD40LG (CD40 ligand)
- CDH11 (cadherin 11)
- CDH3 (cadherin 3)
- CHPF (chondroitin polymerizing factor)
- CLEC4G (C-type lectin domain family 4 member G)
- CLU (clusterin)
- COL15A1 (collagen type XV alpha 1 chain)
- COL23A1 (collagen type XXIII alpha 1 chain)
- COL27A1 (collagen type XXVII alpha 1 chain)
- COL6A1 (collagen type VI alpha 1 chain)
- COL6A2 (collagen type VI alpha 2 chain)
- CR2 (complement C3d receptor 2)
- CTSH (cathepsin H)
- CXCL13 (C-X-C motif chemokine ligand 13)
- CXCL14 (C-X-C motif chemokine ligand 14)
- EFEMP2 (EGF-like fibulin extracellular matrix protein 2)
- EFNB2 (ephrin B2)
- ENG (endoglin)
- EPAS1 (endothelial PAS domain protein 1)
- EPHA2 (EPH receptor A2)
- FCAMR (Fc alpha and mu receptor)
- FGF11 (fibroblast growth factor 11)
- FNDC1 (fibronectin type III domain containing 1)
- FOXF1 (forkhead box F1)
- GAS6 (growth arrest specific 6)
- GJA1 (gap junction protein alpha 1)
- GJA4 (gap junction protein alpha 4)
- GP1BA (glycoprotein Ib platelet subunit alpha)
- HS3ST1 (heparan sulfate-glucosamine 3-sulfotransferase 1)
- IGHM (immunoglobulin heavy constant mu)
- IGKC (immunoglobulin kappa constant)
- IGLC2 (immunoglobulin lambda constant 2)
- IGSF3 (immunoglobulin superfamily member 3)
- IL4 (interleukin 4)
- ITGA5 (integrin subunit alpha 5)
- ITGAX (integrin subunit alpha X)
- ITM2C (integral membrane protein 2C)
- L1CAM (L1 cell adhesion molecule)
- LAD1 (ladinin 1)
- LAMB2 (laminin subunit beta 2)
- LAMC2 (laminin subunit gamma 2)
- LIF (LIF interleukin 6 family cytokine)
- MAL (mal, T cell differentiation protein (MAL blood group))
- MME (membrane metalloendopeptidase)
- MMP1 (matrix metallopeptidase 1)
- MMP12 (matrix metallopeptidase 12)
- NFATC1 (nuclear factor of activated T cells 1)
- OSMR (oncostatin M receptor)
- PCDH17 (protocadherin 17)
- PCOLCE (procollagen C-endopeptidase enhancer)
- PDCD1 (programmed cell death 1)
- PGF (placental growth factor)
- PIM2 (Pim-2 proto-oncogene, serine/threonine kinase)
- SDC1 (syndecan 1)
- SELP (selectin P)
- SERPINF1 (serpin family F member 1)
- SERPINH1 (serpin family H member 1)
- SPIB (Spi-B transcription factor)
- TCF3 (transcription factor 3)
- TGFB1 (transforming growth factor beta 1)
- TGFB3 (transforming growth factor beta 3)
- THBD (thrombomodulin)
- THY1 (Thy-1 cell surface antigen)
- TIMP1 (TIMP metallopeptidase inhibitor 1)
- TNFRSF17 (TNF receptor superfamily member 17)
- VAV2 (vav guanine nucleotide exchange factor 2)
- VCAM1 (vascular cell adhesion molecule 1)
- VTN (vitronectin)
- VWA1 (von Willebrand factor A domain containing 1)
